Relations of Homo sapiens CYTH4 in curated interaction databases, through Pathway Commons

CYTH4 interacts with AMOTL2 (BioGRID) [PMID 25416956]; CBY2 (IntAct/BioGRID) [PMID 32296183]; CCDC120 (IntAct/BioGRID) [PMID 32296183, 33961781]; CCDC197 (IntAct/BioGRID) [PMID 32296183]; CCDC40 (IntAct) [PMID 32296183]; CCDC6 (IntAct/BioGRID) [PMID 32296183]; CCDC88A (BioGRID) [PMID 33961781]; CNKSR1 (IntAct/BioGRID) [PMID 25416956, 31515488, 32296183]; CTAG1A (IntAct/BioGRID) [PMID 32296183]; CTAG1B (IntAct/BioGRID) [PMID 32296183]; CWC25 (BioGRID) [PMID 33961781]; DCDC2 (IntAct) [PMID 32296183]; FOS (IntAct/BioGRID) [PMID 25416956, 31515488]; FOSB (IntAct/BioGRID) [PMID 32296183]; FRMD4A (BioGRID) [PMID 33961781]; HOOK2 (IntAct/BioGRID) [PMID 32296183]; IPCEF1 (IntAct/BioGRID) [PMID 12920129, 32296183, 33961781]; KANK2 (IntAct/BioGRID) [PMID 32296183]; KIAA1328 (IntAct) [PMID 32296183]; KIFC3 (BioGRID) [PMID 25416956]; KRT15 (BioGRID) [PMID 25416956]; KRT16 (IntAct/BioGRID) [PMID 32296183]; KRT34 (IntAct/BioGRID) [PMID 32296183]; KRT40 (BioGRID) [PMID 25416956]; LAGE3 (BioGRID) [PMID 33961781].
CYTH4 interacts with MAX (BIND) [PMID 12808131]; MIS18A (BioGRID) [PMID 33961781]; NOMO1 (IntAct/BioGRID) [PMID 30021884]; OFD1 (BioGRID) [PMID 33961781]; OSGEP (BioGRID) [PMID 33961781]; PCM1 (IntAct/BioGRID) [PMID 32296183]; PPP1R9B (BioGRID) [PMID 33961781]; PROX1 (BioGRID) [PMID 33961781]; PSMB1 (IntAct/BioGRID) [PMID 32296183]; RET (BioGRID) [PMID 32296183]; RIGI (BioGRID) [PMID 32513696]; SNAPC5 (BioGRID) [PMID 25416956]; SYCE1L (BioGRID) [PMID 32296183]; TOP3B (BioGRID) [PMID 35748872]; TP53RK (BioGRID) [PMID 33961781]; TRAF7 (BioGRID) [PMID 33961781]; TRIM54 (BioGRID) [PMID 25416956]; TRIP12 (BioGRID) [PMID 33961781]; TUFT1 (BioGRID) [PMID 33961781]; USHBP1 (IntAct/BioGRID) [PMID 32296183].